ARNT (aryl hydrocarbon receptor nuclear translocator) (part 5 of 5)
Homo sapiens, TFLink, small- and large-scale evidence

Targets, continued:
SPTAN1, SPTB, SPTBN1, SPTBN2, SPTBN4, SPTBN5, SPTLC1, SPTLC2, SPTLC3, SPTSSA, SPTSSB, SPTY2D1, SQLE, SQOR, SQSTM1, SRBD1, SRC, SRCAP, SRD5A1, SRD5A2, SRD5A3, SREBF1, SREBF2, SREK1, SREK1IP1,
SRF, SRFBP1, SRGAP1, SRGAP3, SRGN, SRI, SRL, SRM, SRMS, SRP14, SRP19, SRP54, SRP68, SRP72, SRP9, SRPK1, SRPK2, SRPRA, SRPRB, SRR, SRRD, SRRM1, SRRM2, SRRM3, SRRM4,
SRRM5, SRRT, SRSF1, SRSF10, SRSF11, SRSF2, SRSF3, SRSF4, SRSF5, SRSF6, SRSF7, SRSF8, SRSF9, SRXN1, SS18, SS18L1, SS18L2, SSB, SSBP1, SSBP2, SSBP4, SSC4D, SSC5D, SSH1, SSH2,
SSH3, SSMEM1, SSNA1, SSPN, SSPOP, SSR1, SSR2, SSR3, SSR4, SSRP1, SSTR2, SSTR5, SSU72, SSUH2, SSX2IP, ST13, ST18, ST20, ST3GAL1, ST3GAL2, ST3GAL3, ST3GAL4, ST3GAL5, ST3GAL6, ST6GAL1,
ST6GALNAC1, ST6GALNAC2, ST6GALNAC3, ST6GALNAC4, ST7, ST7L, ST8SIA2, ST8SIA3, ST8SIA4, ST8SIA5, ST8SIA6, STAB2, STAC, STAC2, STAG1, STAG2, STAG3, STAM, STAM2, STAMBP, STAMBPL1, STAP2, STAR, STARD10, STARD13,
STARD3, STARD3NL, STARD4, STARD5, STARD6, STARD7, STARD8, STARD9, STAT1, STAT2, STAT3, STAT5A, STAT5B, STAT6, STATH, STAU1, STAU2, STBD1, STC1, STC2, STEAP1, STEAP2, STEAP3, STEAP4, STEEP1,
STIL, STIM1, STIM2, STIMATE, STIMATE-MUSTN1, STING1, STIP1, STK10, STK11, STK11IP, STK16, STK17A, STK17B, STK24, STK25, STK26, STK3, STK32A, STK32B, STK32C, STK35, STK36, STK38, STK38L, STK4,
STK40, STKLD1, STMN1, STMN2, STMN3, STMND1, STMP1, STN1, STOM, STOML1, STOML2, STOML3, STON1, STON2, STOX1, STOX2, STPG2, STPG4, STRA6, STRA8, STRADA, STRADB, STRAP, STRBP, STRIP1,
STRIP2, STRN, STRN3, STRN4, STT3A, STT3B, STUB1, STUM, STX10, STX11, STX12, STX16, STX16-NPEPL1, STX17, STX18, STX19, STX1A, STX2, STX3, STX4, STX5, STX6, STX7, STX8, STXBP1,
STXBP2, STXBP3, STXBP4, STXBP5, STXBP5L, STXBP6, STYK1, STYX, STYXL1, SUB1, SUCLA2, SUCLG1, SUCLG2, SUCO, SUDS3, SUFU, SUGCT, SUGP1, SUGP2, SUGT1, SULF1, SULF2, SULT1A1, SULT1C3, SULT1C4,
SULT2B1, SULT4A1, SULT6B1, SUMF1, SUMF2, SUMO1, SUMO2, SUMO3, SUMO4, SUN1, SUN2, SUN3, SUOX, SUPT16H, SUPT20H, SUPT3H, SUPT4H1, SUPT5H, SUPT6H, SUPT7L, SUPV3L1, SURF1, SURF2, SURF4, SURF6,
SUSD1, SUSD3, SUSD4, SUSD6, SUV39H2, SUZ12, SV2A, SV2B, SV2C, SVBP, SVEP1, SVIL, SVOP, SWAP70, SWI5, SWSAP1, SWT1, SYAP1, SYBU, SYCE2, SYCE3, SYCP1, SYCP2, SYCP2L, SYCP3,
SYDE1, SYDE2, SYF2, SYK, SYMPK, SYN1, SYN2, SYN3, SYNC, SYNCRIP, SYNDIG1L, SYNE1, SYNE2, SYNE3, SYNE4, SYNGAP1, SYNGR1, SYNGR2, SYNGR4, SYNJ1, SYNJ2, SYNJ2BP, SYNJ2BP-COX16, SYNM, SYNPO,
SYNPO2, SYNPR, SYNRG, SYP, SYPL1, SYPL2, SYS1-DBNDD2, SYSRN, SYT1, SYT10, SYT11, SYT12, SYT13, SYT14, SYT16, SYT17, SYT2, SYT3, SYT4, SYT5, SYT7, SYT8, SYT9, SYTL1, SYTL2,
SYTL3, SYTL4, SYTL5, SYVN1, SZRD1, SZT2, TAAR2, TAAR5, TAB1, TAB2, TAC3, TAC4, TACC1, TACC2, TACC3, TACO1, TACR1, TACR3, TACSTD2, TADA1, TADA2B, TADA3, TAF1, TAF10, TAF11,
TAF11L12, TAF12, TAF13, TAF15, TAF1A, TAF1B, TAF1C, TAF1D, TAF1L, TAF2, TAF3, TAF4, TAF5, TAF5L, TAF6, TAF6L, TAF7, TAF7L, TAF8, TAF9, TAF9B, TAFA2, TAFA3, TAFA4, TAFAZZIN,
TAGAP, TAGLN, TAGLN2, TAL1, TAL2, TALDO1, TAMALIN, TANC1, TANC2, TANGO2, TANGO6, TANK, TAOK1, TAOK2, TAOK3, TAPBPL, TAPT1, TARBP1, TARBP2, TARDBP, TARS1, TARS2, TARS3, TAS1R1, TAS2R1,
TAS2R19, TAS2R39, TAS2R4, TAS2R41, TASOR, TASOR2, TASP1, TAT, TATDN1, TATDN2, TATDN3, TAX1BP1, TAX1BP3, TBC1D1, TBC1D10A, TBC1D10B, TBC1D10C, TBC1D12, TBC1D13, TBC1D14, TBC1D15, TBC1D16, TBC1D17, TBC1D19, TBC1D2,
TBC1D20, TBC1D21, TBC1D22A, TBC1D22B, TBC1D23, TBC1D24, TBC1D25, TBC1D2B, TBC1D30, TBC1D31, TBC1D32, TBC1D4, TBC1D5, TBC1D7, TBC1D8, TBC1D8B, TBC1D9, TBC1D9B, TBCB, TBCC, TBCCD1, TBCD, TBCE, TBCEL, TBCK,
TBK1, TBKBP1, TBL1X, TBL1XR1, TBL2, TBL3, TBP, TBPL1, TBR1, TBX1, TBX10, TBX15, TBX19, TBX2, TBX21, TBX3, TBX4, TBX6, TBXA2R, TBXAS1, TC2N, TCAF1, TCAF2C, TCAIM, TCAP,
TCEA1, TCEA2, TCEA3, TCEAL3, TCEAL4, TCEAL7, TCEAL8, TCEANC, TCEANC2, TCERG1, TCERG1L, TCF12, TCF15, TCF23, TCF24, TCF25, TCF3, TCF4, TCF7, TCF7L1, TCF7L2, TCFL5, TCHH, TCHHL1, TCHP,
TCIRG1, TCL1A, TCL1B, TCN2, TCOF1, TCP1, TCP10L, TCP11L1, TCP11L2, TCTA, TCTN1, TCTN2, TCTN3, TDG, TDO2, TDP1, TDP2, TDRD10, TDRD12, TDRD15, TDRD3, TDRD5, TDRD6, TDRD7, TDRKH,
TEAD1, TEAD2, TEAD3, TEAD4, TEC, TECPR1, TECPR2, TECR, TECTA, TEDC1, TEDC2, TEDDM1, TEF, TEFM, TEKT1, TEKT3, TEKT4, TEKT5, TEKTIP1, TELO2, TEN1, TENM2, TENM3, TENM4, TENT2,
TENT4A, TENT4B, TENT5A, TENT5B, TENT5C, TEP1, TEPSIN, TERF1, TERF2, TERF2IP, TERT, TES, TESC, TESK1, TESK2, TESMIN, TESPA1, TET1, TET2, TET3, TEX10, TEX13A, TEX14, TEX19, TEX2,
TEX22, TEX261, TEX264, TEX30, TEX35, TEX36, TEX38, TEX44, TEX47, TEX48, TEX51, TEX52, TEX54, TEX55, TEX56P, TEX9, TFAM, TFAP2A, TFAP2C, TFAP2D, TFAP2E, TFAP4, TFB1M, TFB2M, TFCP2,
TFCP2L1, TFDP1, TFDP2, TFE3, TFEB, TFEC, TFF1, TFF2, TFF3, TFG, TFIP11, TFPI, TFPT, TFR2, TFRC, TGDS, TGFA, TGFB1, TGFB2, TGFB3, TGFBI, TGFBR1, TGFBR2, TGFBR3, TGFBRAP1,
TGIF1, TGIF2, TGIF2-RAB5IF, TGM1, TGM2, TGM3, TGM4, TGM5, TGM6, TGOLN2, TGS1, THADA, THAP1, THAP10, THAP11, THAP12, THAP2, THAP3, THAP4, THAP5, THAP6, THAP7, THAP8, THAP9, THBD,
THBS1, THBS2, THBS3, THBS4, THEM4, THEM5, THEM6, THNSL1, THNSL2, THOC1, THOC2, THOC5, THOC6, THOC7, THOP1, THRA, THRAP3, THRB, THRSP, THSD1, THSD4, THSD8, THTPA, THUMPD1, THUMPD2,
THUMPD3, THYN1, TIA1, TIAL1, TIAM1, TICAM1, TICAM2, TICRR, TIE1, TIFA, TIGAR, TIGD1, TIGD2, TIGD3, TIGD4, TIGD6, TIGD7, TIGIT, TIMCC, TIMD4, TIMELESS, TIMM10, TIMM10B, TIMM13, TIMM17A,
TIMM17B, TIMM21, TIMM22, TIMM23, TIMM29, TIMM44, TIMM8A, TIMM8B, TIMM9, TIMMDC1, TIMP1, TIMP2, TINAGL1, TINCR, TINF2, TIPARP, TIPE1, TIPE2, TIPE3, TIPIN, TIPRL, TIRAP, TJAP1, TJP1, TJP2,
TJP3, TK1, TK2, TKFC, TKT, TKTL2, TLCD1, TLCD2, TLCD3A, TLCD3B, TLCD4, TLCD4-RWDD3, TLCD5, TLE1, TLE2, TLE3, TLE4, TLE5, TLE6, TLE7, TLK1, TLK2, TLL2, TLN1, TLN2,
TLNRD1, TLR2, TLR3, TLR5, TM2D1, TM2D2, TM2D3, TM4SF1, TM4SF19, TM4SF4, TM7SF2, TM7SF3, TM9SF1, TM9SF2, TM9SF3, TM9SF4, TMA16, TMA7, TMBIM1, TMBIM4, TMBIM6, TMC1, TMC2, TMC4, TMC5,
TMC6, TMC7, TMC8, TMCC1, TMCC2, TMCC3, TMCO1, TMCO2, TMCO4, TMCO6, TMED1, TMED10, TMED2, TMED3, TMED4, TMED5, TMED6, TMED7, TMED8, TMED9, TMEFF2, TMEM100, TMEM101, TMEM102, TMEM105,
TMEM106A, TMEM106B, TMEM106C, TMEM107, TMEM108, TMEM109, TMEM11, TMEM115, TMEM116, TMEM117, TMEM119, TMEM120A, TMEM120B, TMEM121, TMEM121B, TMEM123, TMEM125, TMEM126A, TMEM126B, TMEM127, TMEM128, TMEM129, TMEM131, TMEM131L, TMEM132A,
TMEM132B, TMEM132C, TMEM132E, TMEM134, TMEM135, TMEM138, TMEM139, TMEM140, TMEM141, TMEM143, TMEM144, TMEM145, TMEM147, TMEM14A, TMEM14B, TMEM14C, TMEM150A, TMEM150C, TMEM151A, TMEM154, TMEM156, TMEM158, TMEM160, TMEM161A, TMEM161B,
TMEM163, TMEM164, TMEM165, TMEM167A, TMEM167B, TMEM168, TMEM169, TMEM17, TMEM170A, TMEM170B, TMEM171, TMEM175, TMEM176B, TMEM177, TMEM178A, TMEM178B, TMEM179B, TMEM18, TMEM181, TMEM182, TMEM183A, TMEM184A, TMEM184B, TMEM184C, TMEM185A,
TMEM185B, TMEM186, TMEM187, TMEM196, TMEM198, TMEM200B, TMEM200C, TMEM201, TMEM202, TMEM203, TMEM205, TMEM207, TMEM208, TMEM209, TMEM210, TMEM213, TMEM214, TMEM217, TMEM218, TMEM219, TMEM221, TMEM222, TMEM223, TMEM225, TMEM229A,
TMEM229B, TMEM230, TMEM231, TMEM232, TMEM234, TMEM236, TMEM237, TMEM238, TMEM242, TMEM243, TMEM245, TMEM247, TMEM248, TMEM25, TMEM250, TMEM252, TMEM253, TMEM254, TMEM255A, TMEM256, TMEM256-PLSCR3, TMEM258, TMEM259, TMEM26, TMEM260,
TMEM263, TMEM265, TMEM266, TMEM267, TMEM268, TMEM269, TMEM270, TMEM273, TMEM275, TMEM278, TMEM31, TMEM33, TMEM35A, TMEM35B, TMEM37, TMEM38A, TMEM38B, TMEM39A, TMEM39B, TMEM41A, TMEM41B, TMEM42, TMEM43, TMEM44, TMEM45A,
TMEM45B, TMEM47, TMEM50B, TMEM52, TMEM52B, TMEM53, TMEM54, TMEM59, TMEM59L, TMEM60, TMEM61, TMEM62, TMEM63A, TMEM63B, TMEM63C, TMEM64, TMEM65, TMEM67, TMEM68, TMEM69, TMEM70, TMEM71, TMEM72, TMEM74, TMEM74B,
TMEM78, TMEM79, TMEM80, TMEM82, TMEM86A, TMEM87A, TMEM87B, TMEM88, TMEM8B, TMEM91, TMEM94, TMEM95, TMEM97, TMEM98, TMEM9B, TMF1, TMIE, TMLHE, TMOD1, TMOD2, TMOD3, TMOD4, TMPO, TMPPE, TMPRSS11D,
TMPRSS11F, TMPRSS12, TMPRSS13, TMPRSS3, TMPRSS4, TMPRSS6, TMSB10, TMSB4X, TMT1A, TMT1B, TMTC1, TMTC2, TMTC3, TMTC4, TMUB1, TMUB2, TMX1, TMX2, TMX3, TMX4, TNC, TNF, TNFAIP1, TNFAIP2, TNFAIP3,
TNFAIP8, TNFRSF10A, TNFRSF10B, TNFRSF10D, TNFRSF11B, TNFRSF12A, TNFRSF13B, TNFRSF13C, TNFRSF17, TNFRSF18, TNFRSF1A, TNFRSF1B, TNFRSF21, TNFSF10, TNFSF11, TNFSF12, TNFSF13, TNFSF14, TNFSF8, TNFSF9, TNIK, TNIP1, TNIP2, TNK1, TNK2,
TNKS, TNKS2, TNN, TNNC1, TNNC2, TNNI3K, TNNT1, TNNT2, TNNT3, TNP1, TNPO1, TNPO2, TNPO3, TNRC18, TNRC6A, TNRC6B, TNRC6C, TNS1, TNS2, TNS3, TNS4, TOB1, TOB2, TOGARAM1, TOGARAM2,
TOLLIP, TOM1, TOM1L1, TOM1L2, TOMM20, TOMM20L, TOMM22, TOMM34, TOMM40, TOMM40L, TOMM5, TOMM6, TOMM7, TOMM70, TONSL, TOP1, TOP1MT, TOP2A, TOP2B, TOP3A, TOP3B, TOPBP1, TOPORS, TOR1A, TOR1AIP1,
TOR1AIP2, TOR1B, TOR2A, TOR3A, TOR4A, TOX, TOX2, TOX3, TOX4, TP53, TP53BP1, TP53BP2, TP53I13, TP53I3, TP53INP1, TP53INP2, TP53RK, TP53TG5, TP63, TP73, TPBG, TPCN1, TPCN2, TPD52, TPD52L1,
TPD52L2, TPGS1, TPGS2, TPH2, TPI1, TPK1, TPM1, TPM2, TPM3, TPM4, TPMT, TPO, TPP1, TPP2, TPPP, TPPP2, TPPP3, TPR, TPRA1, TPRG1, TPRG1L, TPRKB, TPRN, TPRX1, TPSG1,
TPST1, TPST2, TPT1, TPTE, TPX2, TRA2A, TRA2B, TRABD, TRABD2A, TRABD2B, TRADD, TRAF1, TRAF2, TRAF3, TRAF3IP2, TRAF4, TRAF5, TRAF6, TRAF7, TRAFD1, TRAIP, TRAJ10, TRAJ16, TRAJ19, TRAJ20,
TRAJ21, TRAJ23, TRAJ25, TRAJ26, TRAJ34, TRAJ35, TRAJ4, TRAJ40, TRAJ41, TRAJ47, TRAJ48, TRAJ49, TRAJ52, TRAJ59, TRAJ61, TRAJ7, TRAK1, TRAK2, TRAM1, TRAM1L1, TRAM2, TRANK1, TRAP1, TRAPPC1, TRAPPC10,
TRAPPC11, TRAPPC12, TRAPPC13, TRAPPC14, TRAPPC2, TRAPPC2B, TRAPPC2L, TRAPPC3, TRAPPC3L, TRAPPC4, TRAPPC5, TRAPPC6A, TRAPPC6B, TRAPPC9, TRAT1, TRAV1-2, TRAV12-1, TRAV18, TRAV19, TRAV2, TRAV25, TRAV3, TRAV34, TRAV36DV7, TRAV5,
TRAV6, TRAV8-1, TRAV8-4, TRAV9-1, TRBJ1-1, TRBJ1-2, TRBV11-1, TRBV12-3, TRBV20OR9-2, TRBV6-2, TRDJ1, TRDJ2, TRDJ3, TRDMT1, TRDV2, TRDV3, TREH, TREM1, TREML4, TRERF1, TREX1, TREX2, TRGJP, TRGJP1, TRGV1,
TRGV10, TRGV11, TRGV4, TRGV8, TRGV9, TRHDE, TRIAP1, TRIB1, TRIB2, TRIB3, TRIL, TRIM10, TRIM11, TRIM13, TRIM14, TRIM16L, TRIM21, TRIM23, TRIM24, TRIM25, TRIM28, TRIM29, TRIM3, TRIM32, TRIM33,
TRIM34, TRIM35, TRIM36, TRIM37, TRIM38, TRIM39, TRIM4, TRIM41, TRIM44, TRIM45, TRIM46, TRIM47, TRIM5, TRIM52, TRIM55, TRIM56, TRIM6-TRIM34, TRIM62, TRIM63, TRIM65, TRIM66, TRIM68, TRIM69, TRIM7, TRIM75,
TRIM8, TRIM9, TRIML2, TRIO, TRIOBP, TRIP10, TRIP11, TRIP12, TRIP13, TRIP4, TRIP6, TRIQK, TRIR, TRIT1, TRMO, TRMT1, TRMT10A, TRMT10B, TRMT10C, TRMT11, TRMT112, TRMT13, TRMT1L, TRMT2A, TRMT44,
TRMT5, TRMT6, TRMT61A, TRMT61B, TRMT9B, TRMU, TRNAU1AP, TRNP1, TRNT1, TRO, TROAP, TRPA1, TRPC1, TRPC3, TRPC4, TRPC4AP, TRPC6, TRPC7, TRPM1, TRPM2, TRPM4, TRPM7, TRPM8, TRPS1, TRPT1,
TRPV1, TRPV2, TRPV3, TRRAP, TRUB1, TRUB2, TSACC, TSC1, TSC2, TSC22D1, TSC22D2, TSC22D3, TSC22D4, TSEN15, TSEN2, TSEN34, TSEN54, TSFM, TSG101, TSGA10, TSHR, TSHZ1, TSHZ2, TSHZ3, TSKU,
TSLIG1, TSLIG2, TSLIG3A, TSLIG3B, TSLIG3C, TSLP, TSN, TSNARE1, TSNAX, TSNAX-DISC1, TSNAXIP1, TSPAN1, TSPAN10, TSPAN12, TSPAN13, TSPAN14, TSPAN15, TSPAN16, TSPAN17, TSPAN18, TSPAN19, TSPAN2, TSPAN3, TSPAN31, TSPAN33,
TSPAN4, TSPAN5, TSPAN7, TSPAN9, TSPEAR, TSPO, TSPOAP1, TSPYL1, TSPYL2, TSPYL4, TSR1, TSR2, TSR3, TSSC4, TSSK3, TSSK6, TST, TSTD1, TSTD2, TTBK2, TTC1, TTC12, TTC13, TTC14, TTC16,
TTC17, TTC19, TTC21A, TTC21B, TTC22, TTC23, TTC23L, TTC24, TTC27, TTC28, TTC29, TTC3, TTC31, TTC32, TTC33, TTC34, TTC36, TTC38, TTC39A, TTC39B, TTC39C, TTC4, TTC5, TTC6, TTC7A,
TTC7B, TTC8, TTC9, TTC9C, TTF1, TTF2, TTI1, TTI2, TTK, TTL, TTLL1, TTLL11, TTLL12, TTLL13, TTLL3, TTLL4, TTLL5, TTLL6, TTLL7, TTLL9, TTPA, TTPAL, TTR, TTYH2, TTYH3,
TUBA1A, TUBA1B, TUBA1C, TUBA4A, TUBA4B, TUBA8, TUBAL3, TUBB, TUBB2A, TUBB2B, TUBB3, TUBB4A, TUBB4B, TUBB6, TUBB8, TUBD1, TUBE1, TUBG1, TUBG2, TUBGCP2, TUBGCP3, TUBGCP5, TUBGCP6, TUFM, TUFT1,
TULP1, TULP2, TULP3, TULP4, TUSC1, TUSC2, TUT1, TUT4, TUT7, TVP23A, TWF1, TWF2, TWNK, TWSG1, TXLNA, TXLNB, TXLNG, TXN, TXN2, TXNDC11, TXNDC12, TXNDC15, TXNDC16, TXNDC17, TXNDC2,
TXNDC5, TXNDC9, TXNIP, TXNL1, TXNL4A, TXNRD1, TXNRD2, TXNRD3, TYK2, TYMP, TYMS, TYRO3, TYROBP, TYRP1, TYSND1, TYW1B, TYW2, TYW3, TYW5, TZMP1, U2AF1L4, U2AF2, U2SURP, UACA, UAP1,
UAP1L1, UBA1, UBA2, UBA3, UBA5, UBA52, UBA6, UBAC1, UBAC2, UBALD1, UBALD2, UBAP1, UBAP2, UBAP2L, UBASH3A, UBASH3B, UBB, UBC, UBD, UBE2A, UBE2B, UBE2C, UBE2D1, UBE2D2, UBE2D3,
UBE2D4, UBE2E1, UBE2E2, UBE2F, UBE2F-SCLY, UBE2G1, UBE2G2, UBE2H, UBE2I, UBE2J1, UBE2J2, UBE2K, UBE2L5, UBE2L6, UBE2M, UBE2N, UBE2O, UBE2Q1, UBE2Q2, UBE2R2, UBE2S, UBE2T, UBE2U, UBE2V1, UBE2V2,
UBE2W, UBE2Z, UBE3A, UBE3B, UBE3C, UBE3D, UBE4A, UBE4B, UBFD1, UBIAD1, UBL3, UBL4A, UBL5, UBL7, UBLCP1, UBN1, UBN2, UBOX5, UBP1, UBQLN1, UBQLN2, UBQLN3, UBQLN4, UBR1, UBR2,
UBR3, UBR4, UBR5, UBTD1, UBTD2, UBTF, UBXN1, UBXN10, UBXN11, UBXN2A, UBXN2B, UBXN4, UBXN6, UBXN7, UBXN8, UCHL3, UCHL5, UCK1, UCK2, UCKL1, UCN, UCN2, UCP2, UEVLD, UFD1,
UFL1, UFM1, UFSP1, UFSP2, UGCG, UGDH, UGGT1, UGGT2, UGP2, UGT1A10, UGT1A3, UGT1A6, UGT2B15, UGT2B4, UGT3A1, UGT3A2, UGT8, UHRF1, UHRF2, UIMC1, ULBP1, ULBP2, ULBP3, ULK1, ULK2,
ULK3, ULK4, UMAD1, UMODL1, UMPS, UNC119, UNC119B, UNC13A, UNC13B, UNC13C, UNC13D, UNC45A, UNC45B, UNC50, UNC5A, UNC5B, UNC5C, UNC5CL, UNC80, UNC93B1, UNCX, UNG, UNK, UNKL, UPB1,
UPF1, UPF2, UPF3A, UPF3B, UPK1A, UPK1B, UPK3A, UPP1, UPP2, UPRT, UQCC1, UQCC2, UQCC3, UQCC4, UQCC5, UQCC6, UQCR10, UQCR11, UQCRB, UQCRC2, UQCRH, UQCRQ, URB1, URB2, URGCP,
URGCP-MRPS24, URM1, UROD, UROS, USB1, USE1, USF1, USF2, USF3, USH1C, USH1G, USH2A, USHBP1, USO1, USP1, USP10, USP12, USP13, USP14, USP15, USP16, USP18, USP19, USP2, USP20,
USP21, USP22, USP24, USP25, USP26, USP27X, USP28, USP29, USP3, USP30, USP31, USP32, USP33, USP34, USP35, USP36, USP37, USP38, USP39, USP4, USP40, USP41P, USP42, USP43, USP44,
USP45, USP46, USP47, USP48, USP49, USP5, USP51, USP53, USP54, USP6NL, USP8, USP9X, USPL1, UST, UTP14A, UTP15, UTP18, UTP20, UTP23, UTP25, UTP3, UTP4, UTP6, UTRN, UTS2,
UTS2B, UVRAG, UVSSA, UXS1, UXT, VAC14, VAMP1, VAMP2, VAMP3, VAMP4, VAMP7, VAMP8, VANGL1, VANGL2, VAPA, VAPB, VARS1, VARS2, VASH1, VASH2, VASN, VASP, VAT1, VAT1L, VAV1,
VAV2, VAV3, VAX2, VBP1, VCAM1, VCAN, VCF2, VCL, VCP, VCPIP1, VCPKMT, VCX3A, VDAC1, VDAC2, VDAC3, VDR, VEGFA, VEGFB, VEGFC, VENTX, VEPH1, VEZF1, VEZT, VGF, VGLL3,
VGLL4, VHL, VILL, VIM, VIP, VIPAS39, VIPR1, VIPR2, VIRMA, VIT, VKORC1, VKORC1L1, VLDLR, VMA12, VMA22, VMAC, VMP1, VN1R2, VNN1, VNN2, VNN3P, VOPP1, VPS11, VPS13A, VPS13B,
VPS13C, VPS13D, VPS16, VPS18, VPS25, VPS26B, VPS26C, VPS28, VPS29, VPS33A, VPS33B, VPS35, VPS35L, VPS36, VPS37A, VPS37B, VPS37C, VPS37D, VPS39, VPS41, VPS45, VPS4A, VPS4B, VPS50, VPS51,
VPS52, VPS53, VPS54, VPS72, VPS8, VPS9D1, VRK1, VRK2, VRK3, VRTN, VSIG1, VSIG10, VSIG10L, VSIG4, VSIR, VSNL1, VSTM2A, VSTM2L, VSTM4, VSTM5, VSX1, VSX2, VTA1, VTCN1, VTI1A,
VTI1B, VTN, VWA1, VWA2, VWA3A, VWA3B, VWA5A, VWA5B1, VWA5B2, VWA7, VWA8, VWC2L, VWCE, VWDE, VXN, WAC, WAPL, WARS1, WARS2, WAS, WASF1, WASF2, WASF3, WASHC2A, WASHC2C,
WASHC3, WASHC4, WASHC5, WASL, WBP1, WBP11, WBP1L, WBP2, WBP2NL, WBP4, WDCP, WDFY1, WDFY2, WDFY3, WDFY4, WDHD1, WDPCP, WDR1, WDR11, WDR12, WDR13, WDR17, WDR18, WDR19, WDR20,
WDR24, WDR25, WDR26, WDR27, WDR3, WDR31, WDR33, WDR35, WDR36, WDR37, WDR38, WDR4, WDR41, WDR43, WDR44, WDR45, WDR45B, WDR46, WDR47, WDR48, WDR5, WDR53, WDR54, WDR55, WDR59,
WDR5B, WDR6, WDR62, WDR64, WDR7, WDR70, WDR73, WDR74, WDR75, WDR76, WDR77, WDR81, WDR82, WDR83, WDR83OS, WDR87, WDR89, WDR90, WDR91, WDR93, WDR97, WDSUB1, WDTC1, WEE1, WFDC1,
WFDC12, WFDC13, WFDC2, WFDC3, WFDC6, WFDC8, WFIKKN2, WFS1, WHAMM, WHRN, WIPF1, WIPF2, WIPF3, WIPI1, WIPI2, WIZ, WNK1, WNK2, WNK3, WNK4, WNT1, WNT10A, WNT10B, WNT11, WNT2,
WNT2B, WNT3A, WNT4, WNT5A, WNT6, WNT7B, WNT8B, WNT9A, WRAP53, WRAP73, WRN, WRNIP1, WSB1, WSB2, WSCD1, WSCD2, WT1, WTAP, WTIP, WWC1, WWC2, WWC3, WWOX, WWP1, WWP2,
WWTR1, XAB2, XAF1, XAGE2, XBP1, XIAP, XIRP1, XK, XKR6, XKR7, XKR8, XKR9, XKRX, XPA, XPC, XPNPEP1, XPNPEP3, XPO1, XPO4, XPO5, XPO6, XPO7, XPOT, XPR1, XRCC1,
XRCC2, XRCC3, XRCC4, XRCC5, XRCC6, XRN1, XRN2, XRRA1, XTBD1, XXYLT1, XYLB, XYLT1, XYLT2, YAE1, YAF2, YAP1, YARS1, YARS2, YBEY, YBX1, YBX2, YBX3, YDJC, YEATS2, YEATS4,
YES1, YIF1A, YIF1B, YIPF1, YIPF2, YIPF3, YIPF4, YIPF5, YIPF6, YIPF7, YJU2, YJU2B, YKT6, YLPM1, YME1L1, YOD1, YPEL1, YPEL2, YPEL3, YPEL4, YPEL5, YRDC, YTHDC2, YTHDF1, YTHDF2,
YTHDF3, YWHAB, YWHAG, YWHAH, YWHAQ, YWHAZ, YY1, YY1AP1, ZACN, ZAR1, ZAR1L, ZBBX, ZBED11, ZBED3, ZBED4, ZBED5, ZBED6, ZBED8, ZBED8L, ZBTB1, ZBTB10, ZBTB11, ZBTB12, ZBTB14, ZBTB16,
ZBTB17, ZBTB18, ZBTB2, ZBTB20, ZBTB21, ZBTB24, ZBTB25, ZBTB26, ZBTB3, ZBTB32, ZBTB33, ZBTB34, ZBTB35, ZBTB37, ZBTB38, ZBTB4, ZBTB40, ZBTB41, ZBTB42, ZBTB43, ZBTB44, ZBTB45, ZBTB47, ZBTB48, ZBTB49,
ZBTB5, ZBTB6, ZBTB7A, ZBTB7B, ZBTB7C, ZBTB8A, ZC2HC1A, ZC2HC1B, ZC2HC1C, ZC3H10, ZC3H11A, ZC3H11D, ZC3H12A, ZC3H12C, ZC3H12D, ZC3H13, ZC3H14, ZC3H15, ZC3H18, ZC3H3, ZC3H4, ZC3H6, ZC3H7A, ZC3H7B, ZC3H8,
ZC3HAV1, ZC3HAV1L, ZC3HC1, ZCCHC10, ZCCHC14, ZCCHC17, ZCCHC2, ZCCHC24, ZCCHC3, ZCCHC4, ZCCHC7, ZCCHC8, ZCCHC9, ZCRB1, ZCWPW1, ZCWPW2, ZDBF2, ZDHHC12, ZDHHC13, ZDHHC14, ZDHHC16, ZDHHC17, ZDHHC18, ZDHHC19, ZDHHC2,
ZDHHC20, ZDHHC21, ZDHHC23, ZDHHC24, ZDHHC3, ZDHHC4, ZDHHC5, ZDHHC6, ZDHHC7, ZDHHC8, ZDHHC9, ZEB1, ZEB2, ZER1, ZFAND1, ZFAND2A, ZFAND3, ZFAND4, ZFAND5, ZFAND6, ZFAT, ZFC3H1, ZFHX2, ZFHX3, ZFHX4,
ZFP1, ZFP14, ZFP2, ZFP28, ZFP3, ZFP30, ZFP36, ZFP36L1, ZFP36L2, ZFP37, ZFP41, ZFP62, ZFP64, ZFP69B, ZFP82, ZFP90, ZFP91, ZFP91-CNTF, ZFP92, ZFPL1, ZFPM1, ZFPM2, ZFR, ZFR2, ZFTA,
ZFTRAF1, ZFX, ZFYVE1, ZFYVE16, ZFYVE19, ZFYVE21, ZFYVE26, ZFYVE27, ZFYVE28, ZFYVE9, ZG16B, ZGPAT, ZGRF1, ZHX1, ZHX1-C8orf76, ZHX2, ZHX3, ZIC2, ZIC3, ZIK1, ZIM2, ZIM3, ZKSCAN1, ZKSCAN2, ZKSCAN3,
ZKSCAN4, ZKSCAN5, ZKSCAN7, ZKSCAN8, ZMAT1, ZMAT2, ZMAT4, ZMAT5, ZMIZ1, ZMIZ2, ZMPSTE24, ZMYM2, ZMYM3, ZMYM4, ZMYM5, ZMYM6, ZMYND11, ZMYND12, ZMYND15, ZMYND19, ZMYND8, ZNF10, ZNF100, ZNF101, ZNF106,
ZNF107, ZNF117, ZNF12, ZNF121, ZNF124, ZNF133, ZNF134, ZNF135, ZNF136, ZNF138, ZNF14, ZNF141, ZNF142, ZNF143, ZNF146, ZNF148, ZNF157, ZNF16, ZNF160, ZNF165, ZNF169, ZNF17, ZNF174, ZNF175, ZNF177,
ZNF18, ZNF180, ZNF181, ZNF182, ZNF184, ZNF185, ZNF189, ZNF19, ZNF195, ZNF197, ZNF2, ZNF20, ZNF200, ZNF202, ZNF205, ZNF207, ZNF212, ZNF213, ZNF214, ZNF215, ZNF217, ZNF219, ZNF221, ZNF222, ZNF223,
ZNF224, ZNF226, ZNF227, ZNF229, ZNF23, ZNF230, ZNF233, ZNF234, ZNF235, ZNF236, ZNF239, ZNF24, ZNF248, ZNF25, ZNF250, ZNF253, ZNF254, ZNF256, ZNF257, ZNF26, ZNF260, ZNF263, ZNF264, ZNF266, ZNF267,
ZNF268, ZNF273, ZNF274, ZNF275, ZNF276, ZNF277, ZNF28, ZNF280A, ZNF280B, ZNF280C, ZNF280D, ZNF281, ZNF282, ZNF283, ZNF284, ZNF285, ZNF286A, ZNF287, ZNF292, ZNF296, ZNF30, ZNF300, ZNF302, ZNF304, ZNF316,
ZNF317, ZNF318, ZNF319, ZNF32, ZNF320, ZNF321P, ZNF322, ZNF324, ZNF324B, ZNF326, ZNF329, ZNF331, ZNF333, ZNF334, ZNF335, ZNF337, ZNF33A, ZNF33B, ZNF34, ZNF341, ZNF343, ZNF345, ZNF346, ZNF347, ZNF35,
ZNF350, ZNF354A, ZNF354B, ZNF354C, ZNF358, ZNF365, ZNF366, ZNF367, ZNF37A, ZNF382, ZNF383, ZNF384, ZNF385A, ZNF385B, ZNF385C, ZNF385D, ZNF391, ZNF394, ZNF395, ZNF396, ZNF397, ZNF398, ZNF404, ZNF407, ZNF408,
ZNF41, ZNF410, ZNF414, ZNF415, ZNF416, ZNF417, ZNF418, ZNF419, ZNF420, ZNF425, ZNF426, ZNF428, ZNF43, ZNF432, ZNF433, ZNF436, ZNF438, ZNF439, ZNF44, ZNF440, ZNF441, ZNF442, ZNF443, ZNF444, ZNF445,
ZNF446, ZNF449, ZNF45, ZNF451, ZNF454, ZNF460, ZNF461, ZNF462, ZNF467, ZNF470, ZNF471, ZNF473, ZNF474, ZNF48, ZNF480, ZNF483, ZNF485, ZNF486, ZNF487, ZNF488, ZNF490, ZNF491, ZNF492, ZNF493, ZNF496,
ZNF497, ZNF500, ZNF501, ZNF503, ZNF506, ZNF507, ZNF510, ZNF511, ZNF511-PRAP1, ZNF512, ZNF512B, ZNF513, ZNF514, ZNF516, ZNF517, ZNF518A, ZNF518B, ZNF519, ZNF521, ZNF524, ZNF525, ZNF526, ZNF527, ZNF528, ZNF529,
ZNF530, ZNF532, ZNF536, ZNF541, ZNF543, ZNF544, ZNF547, ZNF548, ZNF549, ZNF550, ZNF551, ZNF552, ZNF554, ZNF555, ZNF556, ZNF557, ZNF558, ZNF559, ZNF560, ZNF561, ZNF562, ZNF563, ZNF564, ZNF567, ZNF568,
ZNF569, ZNF57, ZNF570, ZNF571, ZNF572, ZNF574, ZNF576, ZNF578, ZNF579, ZNF580, ZNF581, ZNF582, ZNF584, ZNF585A, ZNF585B, ZNF586, ZNF587, ZNF587B, ZNF589, ZNF592, ZNF593, ZNF594, ZNF597, ZNF598, ZNF599,
ZNF600, ZNF605, ZNF606, ZNF607, ZNF608, ZNF609, ZNF610, ZNF611, ZNF613, ZNF615, ZNF616, ZNF618, ZNF619, ZNF620, ZNF621, ZNF622, ZNF624, ZNF625, ZNF625-ZNF20, ZNF626, ZNF627, ZNF628, ZNF629, ZNF630, ZNF638,
ZNF639, ZNF641, ZNF644, ZNF646, ZNF648, ZNF649, ZNF652, ZNF653, ZNF654, ZNF655, ZNF660, ZNF662, ZNF664, ZNF665, ZNF667, ZNF668, ZNF669, ZNF670, ZNF670-ZNF695, ZNF671, ZNF672, ZNF674, ZNF675, ZNF678, ZNF680,
ZNF681, ZNF682, ZNF683, ZNF684, ZNF687, ZNF688, ZNF689, ZNF69, ZNF691, ZNF692, ZNF695, ZNF696, ZNF697, ZNF699, ZNF7, ZNF70, ZNF700, ZNF701, ZNF703, ZNF706, ZNF708, ZNF709, ZNF71, ZNF710, ZNF711,
ZNF713, ZNF716, ZNF718, ZNF721, ZNF724, ZNF726, ZNF727, ZNF732, ZNF736, ZNF737, ZNF738, ZNF74, ZNF740, ZNF746, ZNF747, ZNF749, ZNF75A, ZNF75D, ZNF76, ZNF761, ZNF763, ZNF764, ZNF766, ZNF768, ZNF77,
ZNF770, ZNF771, ZNF772, ZNF773, ZNF774, ZNF775, ZNF776, ZNF777, ZNF778, ZNF780A, ZNF780B, ZNF781, ZNF782, ZNF783, ZNF784, ZNF785, ZNF786, ZNF787, ZNF788P, ZNF789, ZNF79, ZNF790, ZNF791, ZNF792, ZNF793,
ZNF799, ZNF8, ZNF800, ZNF804A, ZNF805, ZNF808, ZNF81, ZNF813, ZNF814, ZNF816, ZNF821, ZNF823, ZNF827, ZNF829, ZNF83, ZNF830, ZNF831, ZNF835, ZNF836, ZNF837, ZNF839, ZNF84, ZNF841, ZNF843, ZNF844,
ZNF845, ZNF846, ZNF85, ZNF850, ZNF852, ZNF853, ZNF860, ZNF862, ZNF865, ZNF878, ZNF879, ZNF888, ZNF891, ZNF90, ZNF91, ZNF92, ZNF93, ZNF98, ZNF99, ZNFX1, ZNHIT1, ZNHIT2, ZNHIT3, ZNHIT6, ZNRD2,
ZNRF1, ZNRF2, ZNRF3, ZP1, ZP2, ZP3, ZPBP2, ZPLD1, ZPR1, ZRANB1, ZRANB2, ZRANB3, ZRSR2, ZSCAN1, ZSCAN10, ZSCAN12, ZSCAN16, ZSCAN2, ZSCAN20, ZSCAN21, ZSCAN22, ZSCAN23, ZSCAN25, ZSCAN26, ZSCAN29,
ZSCAN30, ZSCAN31, ZSCAN32, ZSCAN4, ZSCAN5A, ZSCAN5B, ZSCAN5C, ZSCAN9, ZSWIM1, ZSWIM3, ZSWIM4, ZSWIM6, ZSWIM7, ZSWIM8, ZSWIM9, ZUP1, ZW10, ZWILCH, ZWINT, ZXDC, ZYG11A, ZYG11B, ZYX, ZZEF1, ZZZ3
